# mmu-miR-101a-5p

Organism: Mus musculus
Source: DIANA-TarBase v9

Targets supported by HITS-CLIP (366):
Neurl4, Ufl1, Cat, Cnih4, Calm3, Prpf8, Pgs1, Lmnb1, Acat1, Btbd9, Dstn, Baz1b, Fermt2, Mylk, Ddx17, Nfat5, Ric1, Atp1b3, Alcam, Copb1, Cpd, Fbxo45, Arg1, Terf1, Ube2q1,
Ubr3, Atp6v0d1, Cdk6, Gm2a, Kdm5c, Eif2ak1, Trp53bp2, Adam9, Zfhx4, Setd5, Pea15a, Tmbim6, Ttn, Pah, Bcl2l1, Strip2, Hnrnph1, Zyg11b, Fam168b, Ctsc, Rnf213, Lims1, Eny2, Calm1, Amfr,
Zfp458, Arnt, Crybg1, Myo5a, Amy1, Flnc, Arid2, Insr, Crlf3, Arl8b, Acsl1, Vkorc1l1, Rad21, Slc66a1, Stk39, Mtfr1l, Zfand5, Usf3, Ubp1, Pbk, Psd3, Lnx2, Rnf44, Eif2b2, Snx18,
Cct5, Camk2d, Chd4, Zbtb35, Ppp1cb, Srgap2, Lcmt1, Ppie, Egfr, Hsd17b12, Grpel1, Edem3, Tgm2, Smg1, Cers6, Dync1i2, Kmt2c, Ptch1, Rnf128, Hpgd, Trip11, Dgat2, Shld2, Clpb, Tnfrsf1a,
Thsd7a, Blmh, Zer1, Slc43a2, B230219D22Rik, Kalrn, Ppp1r12a, Msrb3, Sympk, Ppp2ca, Prg4, Slc35f6, Abr, Ap3b1, Lpar6, Nckap1, Gclc, Plpbp, Txnl4a, Canx, Usp25, Bcar3, Hypk, Cryab, Itgb1,
Tpr, Atp5f1b, Kdm4c, Atg2a, Zup1, Bcl2l11, Slc23a2, Cert1, Tmem164, Eif4g1, Sptan1, Etfb, Fgg, Gab2, Rprd1b, Atg9a, Cul3, Serinc3, Taf15, Rnf11, Vps50, Strn3, Slc25a12, Asl, Ubr4,
Orc2, Ch25h, Snx13, Creld1, Gbp7, Brd1, Far1, Mbnl2, Hsp90ab1, Tet3, Gopc, Atad2b, Becn1, Stil, Hrg, Samtor, Gpd1, Slc27a1, Cp, Pten, Ids, Arhgap22, Stag2, Aplp2, Rprd2,
Atl2, Asxl1, Rbbp6, Phc2, Rrn3, Agl, Nr4a1, Ptk2, Slc38a2, Apob, Pon1, Slc7a2, Cct8, Ddx3x, Hspa9, Ctnnd1, Xrn2, Ube2d1, Otud4, Ywhah, Hsp90b1, Stxbp2, Trub1, Pfn1, Abcc9,
Ubxn7, Gpr65, Mpeg1, Cnksr1, Wdr26, Reep5, Mark3, Dennd4b, Wdr35, Bltp1, Atf6, Eef2, Qki, Exd2, Dync1h1, Ice1, Hint1, Akap10, Flna, Trappc14, Tom1l1, Bcl10, Trim23, Wwp1, Rnf19b,
Atp6v1c1, Dip2a, 0610030E20Rik, Ank2, Msl3, Swap70, Nsd1, Anp32a, Rfx3, Faah, Lrrc8c, Mtmr4, Pigr, Ccn2, Rragc, Nup160, Cnot2, Ppm1k, Baz2a, Wipf2, Ndst2, Etfdh, Rsbn1l, Exosc10, Tm9sf1,
Hectd1, Kdm3b, Oxld1, Cep170b, Pa2g4, Wapl, Elf1, mt-Nd4, Tmprss6, Tmod1, Mon2, Cux1, Exoc6, Rps6kb1, Ranbp2, Mrps31, Son, Dyrk1a, Srsf2, Eif4g2, Cab39, Reps2, Pdlim5, Haus6, Zfp346,
Acadvl, Washc5, Dag1, Rc3h2, Arhgap12, Aasdhppt, Samd4b, Cav1, Cdc27, Ppp6r3, Cep83, Ormdl3, Erp44, Tgfbr1, Anxa2, Fgd6, C3, Ifngr2, Commd9, Stradb, Tsc22d3, Dalrd3, Cped1, Rasa1, Cept1,
Rel, Dcps, Dpysl2, Chdh, Qrich1, Wdr43, Ubap2, Tet2, Evi5, Ubqln2, Rbm26, Gnb1, Yod1, C2cd2, Immt, Fubp1, Prrx1, Mapk6, Id2, Prkd3, Birc6, Serinc1, Arfgef3, Usp19, Tnrc6b,
Kpna3, Scp2, Dennd1b, L3mbtl3, Prrc2c, Ddx3y, Nusap1, Hacl1, Bach2, Ints9, Rbms1, Mbnl1, Timm17a, Eif3l, Nr3c1, Fga, Obscn, Tab2, Shcbp1, Tmem168, Abra, Cnbp, Des, Plcb2, Apoa2,
Ryr2, Pde4b, Jmjd1c, Atf5, Dusp11, Prdx3, Tns3, Vps13d, Trpc4ap, Tmem94, Rock1, Dst, Cers2, Cltc, Ralgapa2, Ttc33
